regulation of insulin secretion
Drosophila melanogaster, Gene Ontology annotations

Any process that modulates the frequency, rate or extent of the regulated release of insulin.

Identifier: GO:0050796
Parent terms: is a regulation of protein secretion; is a regulation of peptide hormone secretion
Regulates: regulates insulin secretion
Child terms with annotated genes: positive regulation of insulin secretion (6); negative regulation of insulin secretion (1)
Aspect: biological process
Evidence codes: ISS sequence or structural similarity

Genes annotated directly (1):
- PICK1 (Protein interacting with C kinase 1): involved in, ISS PMID:29768204

Further genes annotated to more specific terms (7):
- teq (Tequila)
- GABA-B-R2 (metabotropic GABA-B receptor subtype 2)
- unc-104 (uncoordinated-104)
- AdipoR (Adiponectin receptor)
- Rab1 (Rab1)
- Akh (Adipokinetic hormone)
- JhI-21 (Juvenile hormone Inducible-21)
